# dihydrofolic acid binding (GO:0051871)

Organism: Mus musculus
Source: miEAA, GO Annotations indirect mature

microRNAs (8):
- mmu-miR-466d-5p
- mmu-miR-335-3p
- mmu-miR-199b-3p
- mmu-miR-199a-3p
- mmu-miR-466k
- mmu-miR-466i-5p
- mmu-miR-124-3p
- mmu-miR-466l-5p
